Phenotype: increased apoptosis in neural plate border
Species: Xenopus laevis
Database: Xenbase phenotype annotations
Description: An increased occurrence of apoptotic process in neural plate border.
Identifier: XPO:0134267

Genes whose perturbation gives this phenotype (2):
- ets1.L (v-ets avian erythroblastosis virus E26 oncogene homolog 1 L homeolog): mRNA injection PMID:26198637
- ets1.S (v-ets avian erythroblastosis virus E26 oncogene homolog 1 S homeolog): mRNA injection PMID:26198637
